Organism: Xenopus tropicalis
Source: Alliance of Genome Resources disease annotations
Evidence codes: IEA electronic annotation

Associated genes (1):
- pax8 (paired box 8): implicated via orthology, IEA based on PAX8 (Hsa)

Disease: congenital nongoitrous hypothyroidism 2
A congenital hypothyroidism that has material basis in heterozygous mutation in the PAX8 gene on chromosome 2q13.
Identifier: DOID:0070124
Synonyms: athyreotic hypothyroidism; CHNG2; congenital hypothyroidism due to thyroid dysgenesis; congenital hypothyroidism due to thyroid dysgenesis or hypoplasia
Parent terms: is a autosomal dominant disease; is a thyroid malformation; is a Congenital Nongoitrous Hypothyroidism
